Organism: Rattus norvegicus
Source: PathWhiz, Enrichment Map gene sets
Note: members projected from human orthologs

Genes (19):
- Sc5d (sterol-C5-desaturase)
- Cyp51 (cytochrome P450, family 51)
- Lipa (lipase A, lysosomal acid type)
- Pmvk (phosphomevalonate kinase)
- Ggps1 (geranylgeranyl diphosphate synthase 1)
- Ebp (EBP, cholestenol delta-isomerase)
- Hsd17b7 (hydroxysteroid (17-beta) dehydrogenase 7)
- Dhcr24 (24-dehydrocholesterol reductase)
- Sqle (squalene epoxidase)
- Lss (lanosterol synthase)
- Soat1 (sterol O-acyltransferase 1)
- Hmgcr (3-hydroxy-3-methylglutaryl-CoA reductase)
- Fdft1 (farnesyl diphosphate farnesyl transferase 1)
- Idi1 (isopentenyl-diphosphate delta isomerase 1)
- Mvd (mevalonate diphosphate decarboxylase)
- Fdps (farnesyl diphosphate synthase)
- Acat2 (acetyl-CoA acetyltransferase 2)
- Tm7sf2 (transmembrane 7 superfamily member 2)
- Msmo1 (methylsterol monooxygenase 1)

Pathway: Lysosomal Acid Lipase Deficiency (Wolman Disease)
Identifier: PW000099
